Disease: mass lesion
Species: Homo sapiens
Database: DisGeNET, all sources
UMLS: C0746408
Class: Neoplastic Process

Score below 0.1, mostly text-mined (15):
- AFP (alpha fetoprotein)
- ARSD (arylsulfatase D)
- BRAF (B-Raf proto-oncogene, serine/threonine kinase)
- CALCA (calcitonin related polypeptide alpha)
- CD6 (CD6 molecule)
- CSF2 (colony stimulating factor 2)
- GRIA1 (glutamate ionotropic receptor AMPA type subunit 1)
- GRIA2 (glutamate ionotropic receptor AMPA type subunit 2)
- GRIA3 (glutamate ionotropic receptor AMPA type subunit 3)
- GRIN1 (glutamate ionotropic receptor NMDA type subunit 1)
- GRM2 (glutamate metabotropic receptor 2)
- GRM3 (glutamate metabotropic receptor 3)
- LAMC2 (laminin subunit gamma 2)
- PPY (pancreatic polypeptide)
- ADAMTS1 (ADAM metallopeptidase with thrombospondin type 1 motif 1)
